Organism: Mus musculus
Source: Gene Ontology annotations
Aspect: biological process
Evidence codes: IMP mutant phenotype

Genes annotated directly (1):
- Mapk8ip2 (mitogen-activated protein kinase 8 interacting protein 2): involved in, IMP PMID:21048139

Further genes annotated to more specific terms (12):
Atp1a3 Ckap5 Comt Dgki Drd1 Drd5 Epm2a Grin2b Htr2a Htr2c Kalrn Shank1

GO term: nonassociative learning
A simple form of learning whereby the repeated presence of a stimulus leads to a change in the probability or strength of the response to that stimulus. There is no association of one type of stimulus with another, rather it is a generalized response to the environment.
Identifier: GO:0046958
Synonyms: unconditional response
Parent terms: is a learning
Child terms with annotated genes: habituation (8); sensitization (5)
